Organism: Homo sapiens
Source: Rat Genome Database disease ontology annotations
Evidence codes: EXP inferred from experiment; IAGP association of genotype and phenotype

Genes annotated directly (2):
- IL13 (interleukin 13): IAGP PMID:19220774
- AHR (aryl hydrocarbon receptor): EXP from CTD PMID:21804081

Disease: peanut allergy
A legume allergy that is an allergy or hypersensitivity to dietary substances from peanuts causing an overreaction of the immune system which in a small percentage of people may lead to severe physical symptoms.
Identifier: DOID:4378
Synonyms: allergy to peanuts; groundnut hypersensitivity; peanut allergic reaction; peanut allergies; peanut hypersensitivity
Parent terms: is a legume allergy
